GO term: 3alpha,7alpha,12alpha-trihydroxy-5beta-cholest-24-enoyl-CoA hydratase activity
Species: Homo sapiens
Database: Gene Ontology annotations
Description: Catalysis of the reaction: (24R,25R)-3alpha,7alpha,12alpha,24-tetrahydroxy-5beta-cholestanoyl-CoA = (24E)-3alpha,7alpha,12alpha-trihydroxy-5beta-cholest-24-enoyl-CoA + H2O.
Identifier: GO:0033989
Parent terms: is a hydro-lyase activity
Aspect: molecular function
Evidence codes: IEA electronic annotation

Genes annotated directly (1):
- HSD17B4 (hydroxysteroid 17-beta dehydrogenase 4): enables, IEA
